FDH-N/NRA iModulon
Escherichia coli K-12 MG1655, iModulonDB, dataset precise1k

Regulator: NarL and Fnr
Function: Anaerobic growth on nitrate; formate-to-nitrate electron transfer via formate dehydrogenase N and nitrate reductase A
Category: Uncharacterized
Overlap with the known regulon: precision 73%, recall 20%
Method: independent component analysis of an RNA expression compendium
Expression variance explained: 0.35%

Member genes:
- narK (b1223): nitrate:nitrite antiporter NarK [Inorganic ion transport and metabolism]
- narG (b1224): nitrate reductase A subunit alpha [Energy production and conversion]
- narH (b1225): nitrate reductase A subunit beta [Energy production and conversion]
- narJ (b1226): nitrate reductase 1 molybdenum cofactor assembly chaperone [Energy production and conversion]
- narI (b1227): nitrate reductase A subunit gamma [Energy production and conversion]
- ychS (b1228): putative uncharacterized protein YchS
- ompW (b1256): outer membrane protein W [Cell wall/membrane/envelope biogenesis]
- fdnG (b1474): formate dehydrogenase N subunit alpha [Energy production and conversion]
- fdnH (b1475): formate dehydrogenase N subunit beta [Energy production and conversion]
- ynfE (b1587): putative selenate reductase YnfE [Energy production and conversion]
- yoaG (b1796): DUF1869 domain-containing protein YoaG [Function unknown]
- yeaR (b1797): DUF1971 domain-containing protein YeaR [Inorganic ion transport and metabolism]
- nirB (b3365): nitrite reductase catalytic subunit NirB [Energy production and conversion]
- nirD (b3366): nitrite reductase subunit NirD [Inorganic ion transport and metabolism]
- yibI (b3598): DUF3302 domain-containing protein YibI [Function unknown]
